Organism: Mus musculus
Source: miEAA, KEGG mature

microRNAs (31):
mmu-miR-3086-3p mmu-miR-103-3p mmu-miR-466k mmu-miR-743a-3p mmu-miR-470-5p mmu-miR-1906 mmu-miR-466i-5p mmu-miR-452-3p mmu-miR-2861 mmu-miR-466j mmu-miR-223-3p mmu-miR-3091-3p mmu-miR-298-5p mmu-miR-331-5p mmu-miR-466n-5p mmu-miR-5098 mmu-miR-466h-5p mmu-miR-1955-3p mmu-miR-344f-5p mmu-miR-691 mmu-miR-107-3p mmu-miR-669m-5p mmu-miR-466m-5p mmu-miR-532-3p mmu-miR-466d-5p
mmu-miR-149-5p mmu-miR-3104-3p mmu-miR-709 mmu-miR-3473c mmu-miR-743b-3p mmu-miR-466l-5p

microRNA set: Biotin metabolism
